gga-miR-12266-3p
Gallus gallus, miRDB v6.0

Method: targets predicted by MirTarget, scored from 50 to 100; a score above 80 is most likely real

Predicted targets, score 80 to 90 (31):
- CDK12 (cyclin dependent kinase 12)
- CDK2AP1 (cyclin dependent kinase 2 associated protein 1)
- CDK6 (cyclin dependent kinase 6)
- CLMP (CXADR like membrane protein)
- CUL4B (cullin 4B)
- DOK6 (docking protein 6)
- DRP2 (dystrophin related protein 2)
- EGLN1 (egl-9 family hypoxia inducible factor 1)
- FBXO30 (F-box protein 30)
- FCN3 (ficolin 3)
- HCN1 (hyperpolarization activated cyclic nucleotide gated potassium channel 1)
- HEP21 (HEP21 secreted LY6/PLAUR domain containing, MHCB region)
- IFT22 (intraflagellar transport 22)
- IL22RA2 (interleukin 22 receptor subunit alpha 2)
- IPP (intracisternal A particle-promoted polypeptide)
- ITPKA (inositol-trisphosphate 3-kinase A)
- KBTBD2 (kelch repeat and BTB domain containing 2)
- KLF12 (Kruppel-like factor 12)
- MAPRE1 (microtubule associated protein RP/EB family member 1)
- MEGF10 (multiple EGF like domains 10)
- NRXN3 (neurexin 3)
- P2RY12 (purinergic receptor P2Y12)
- PEX14 (peroxisomal biogenesis factor 14)
- PNAT3 (PNAT3 N-acetyltransferase, pineal gland isozyme NAT-3)
- PTPN12 (protein tyrosine phosphatase, non-receptor type 12)
- RAB31 (RAB31, member RAS oncogene family)
- RANBP1 (RAN binding protein 1)
- RGS16 (regulator of G-protein signaling 16)
- SRSF4 (serine and arginine rich splicing factor 4)
- SYNRG (synergin gamma)
- TMEM177 (transmembrane protein 177)

Predicted targets, score 90 to 100 (12):
- CLCN6 (chloride voltage-gated channel 6)
- COPS2 (COP9 signalosome subunit 2)
- CUX1 (cut like homeobox 1)
- EIF5B (eukaryotic translation initiation factor 5B)
- KIAA0825 (KIAA0825)
- PPP4R3A (protein phosphatase 4 regulatory subunit 3A)
- PTPN3 (protein tyrosine phosphatase, non-receptor type 3)
- RBX1 (ring-box 1)
- RHOBTB1 (Rho related BTB domain containing 1)
- TANGO2 (transport and golgi organization 2 homolog)
- TCF21 (transcription factor 21)
- ZBTB20 (zinc finger and BTB domain containing 20)

Transcript models since retired from RefSeq, score 80 or more (31):
- XM_015275249
- XM_015287415
- XM_015287424
- XM_015275869
- XM_015287417
- XM_015287409
- XM_015287426
- XM_015287408
- XM_015295634
- XM_015287441
- XM_015295638
- XM_015275252
- XM_015287423
- XM_015295632
- XM_015287410
- XM_015275250
- XM_015278701
- XM_015290039
- XM_015287440
- XM_015287427
- XM_015287411
- XM_015287418
- XM_015287421
- XM_015287413
- XM_015280450
- XM_015287430
- XM_015287416
- XM_015287428
- XM_015295639
- XM_015288129
- XM_015287429
